Organism: Homo sapiens
Source: Probes & Drugs

Targets (7):
- HTT (huntingtin): biochemical pActivity 4.45
- NPSR1 (neuropeptide S receptor 1): biochemical pActivity 5.0
- RORC (RAR related orphan receptor C): biochemical pActivity 4.9
- MAPT (microtubule associated protein tau): biochemical pActivity 4.5
- MEN1 (menin 1): biochemical pActivity 4.85
- POLB (DNA polymerase beta): biochemical pActivity 5.5
- KMT2A (lysine methyltransferase 2A): biochemical pActivity 4.85

Compound: PD231294
